Gene list: SMARCA2 (human)
Species: Homo sapiens
Database: Enrichr library TRANSFAC and JASPAR PWMs
Set type: genes with a predicted binding motif of a transcription factor near the promoter
Resource: http://jaspar.genereg.net/html/DOWNLOAD/

Genes (1536):
SEPTIN4, SEPTIN5, MARCHF8, AAR2, ABTB2, ACAA1, ACAD8, ACADM, ACADS, ACBD3, ACIN1, ACMSD, ACOT2, ACOT4, ACP2, ACRV1, ACTC1, ACTL6A, ACTL6B, ACTL8, ACTR3B, ADAMTS13, ADAMTS4, ADAMTSL1, ADCYAP1,
ADGRG2, ADGRG6, ADIPOR2, ADPRH, ADRB1, AFAP1, AGAP3, AGFG2, AGO4, AGPAT1, AIF1L, AIFM2, AIG1, AIMP2, AIRIM, AKAP10, AKAP12, AKAP19, AKAP9, AKR1B15, AKR1E2, AKR7A2, ALDH3B1, ALDH4A1, ALDOB,
ALS2CL, ALYREF, AMELY, AMHR2, AMIGO2, AMPD3, AMY2A, ANAPC5, ANAPC7, ANGPTL2, ANK3, ANKRD20A1, ANKRD20A2P, ANKRD20A3P, ANKRD20A4P, ANKRD39, ANKRD9, ANKS3, ANO10, ANXA10, ANXA7, AP2A1, APC, APLP2, APOL3,
APRG1, APTX, AQP2, AQP4, ARHGAP33, ARHGAP6, ARHGAP8, ARHGAP9, ARHGEF9, ARID4A, ARL11, ARL15, ARL17A, ARL6IP6, ARMCX3, ARRB2, ARSK, ASCL3, ASF1A, ASIC5, ASPHD1, ASRGL1, ATAD2, ATG2A, ATG9A,
ATOH7, ATP5MC1, ATP5PB, ATP6V0A4, ATP6V0E1, ATPAF2, ATRIP, ATRX, B2M, B3GALNT2, B3GALT2, BABAM1, BAGE, BAGE2, BAGE3, BAGE4, BAGE5, BAHD1, BARHL1, BBX, BCAT2, BCKDHB, BCL2A1, BCL2L1, BCO1,
BEST1, BFSP1, BIRC5, BLM, BMAL1, BMP1, BRD4, BRD8, BROX, BRSK2, BTBD18, BTBD3, BTG3, BTN3A2, C10orf90, C12orf57, C12orf76, C1orf105, C1orf116, C1QB, C1QTNF1, C21orf58, C2CD2, C2orf76, C4orf36,
C5orf63, C6orf52, C9orf78, CA6, CABIN1, CABP1, CABYR, CACFD1, CACNA1G, CACNB2, CACNB4, CADPS, CAND1, CAPN3, CAPZA1, CAPZA3, CARMIL1, CARNS1, CASKIN2, CASP9, CAT, CATSPER2, CAVIN2, CBX5, CC2D2B,
CCDC12, CCDC144A, CCDC144NL, CCDC167, CCDC169, CCDC169-SOHLH2, CCDC180, CCDC191, CCDC25, CCDC40, CCDC62, CCDC85C, CCNA1, CCNB1IP1, CCNG2, CCR3, CCR6, CCT7, CD163L1, CD200R1L, CD22, CD247, CD36, CDADC1, CDC50A,
CDC6, CDC7, CDCA2, CDCA8, CDH1, CDH11, CDH16, CDH18, CDH8, CDHR1, CDK1, CDK13, CDK16, CDK5RAP2, CDK5RAP3, CDKL2, CDKL5, CDKN1A, CDKN2A, CDKN3, CDV3, CELF2, CELF6, CELSR3, CENPF,
CENPI, CEP120, CEP128, CEP55, CEP57, CERS6, CFAP141, CFAP161, CFAP206, CFAP276, CFAP299, CFAP36, CFAP410, CFAP44, CFAP45, CFC1B, CFDP1, CFTR, CGN, CHAMP1, CHCHD6, CHD6, CHEK2, CHFR, CHKA,
CHORDC1, CHRNA3, CHST7, CIBAR2, CILK1, CITED4, CKAP2, CLCN4, CLDN17, CLDN4, CLEC18B, CLEC4F, CLK3, CLNK, CLPSL1, CLRN1, CLSTN3, CLTA, CLXN, CNEP1R1, CNNM2, CNTN5, CNTNAP3B, CNTROB, COG7,
COL17A1, COL18A1, COL5A1, COLEC10, COPA, COPS3, COPZ1, CORO1A, CORO2B, COX10, COX6A2, COX7A1, COX7B, CRABP2, CRCP, CREBRF, CREG2, CRELD1, CREM, CRIPAK, CRKL, CRYGC, CRYL1, CRYZL1, CTF1,
CTH, CTNND2, CUL2, CXCL1, CXXC1, CYB561D2, CYB5B, CYB5R1, CYFIP2, CYP2U1, CYP4F2, DACT1, DAW1, DAXX, DAZ4, DBI, DCAF4, DCAF6, DCAF8L1, DCAF8L2, DCDC2, DCP2, DCTD, DDC, DDT,
DDTL, DDX4, DDX56, DENND2B, DERL2, DHH, DHRS2, DHRS7B, DHRS9, DHTKD1, DHX34, DHX57, DIAPH3, DIRAS2, DISP3, DIXDC1, DLG3, DLGAP1, DLGAP5, DLL3, DLX3, DLX5, DMAC2, DMD, DMRT2,
DMRT3, DNAAF9, DNAH1, DNAI2, DNAJB2, DNAJB5, DNAJC7, DND1, DNM2, DNMT3B, DNTTIP2, DOCK8, DOK7, DOLPP1, DORIP1, DPEP2, DPH3, DPP10, DPP4, DRC10, DRG1, DSG1, DSPP, DSTN, DSTYK,
DTNA, DTWD2, DUSP6, DUSP8, DYDC1, DYNLT3, E2F3, EAF2, EBAG9, EBF2, EBP, EBPL, ECE1, ECSIT, EDARADD, EDN2, EEF1A2, EEFSEC, EEIG1, EGR2, EHBP1, EIF2A, EIF3F, EIF4A1, EIF4G1,
EIF6, ELAVL3, ELAVL4, ELF2, ELF4, ELK1, ELOB, ELP6, EMC3, EMC6, EMC9, EMSY, ENAM, ENKUR, ENPP6, EPB41, EPHA8, EPHB1, EPN1, EPS15, EPX, EQTN, ERBB4, ERCC1, ERMP1,
ESR2, ESYT2, ETF1, EVI5, EVL, EXD1, EXOSC1, EXOSC6, F11R, FAABTP, FAAH, FABP6, FAHD1, FAM107A, FAM110B, FAM156A, FAM161A, FAM163A, FAM3D, FAM50A, FAM50B, FAM76B, FAR1, FAU, FBXO16,
FBXO24, FBXO9, FCAR, FCGR2A, FCMR, FDFT1, FDPS, FDXR, FFAR3, FGB, FGF1, FGF14, FGFR2, FGG, FGGY, FICD, FKBP14, FKBPL, FLACC1, FLNB, FOXC2, FOXD2, FOXE1, FOXJ3, FOXL1,
FOXM1, FOXP2, FPGS, FRAS1, FREM2, FRG2C, FSD1L, FUT7, FUT8, FXN, FXR2, FZD2, G3BP1, GAA, GABBR1, GABPB1, GABPB2, GABRA2, GABRG1, GAD2, GALK2, GART, GC, GCA, GCSH,
GDAP1L1, GDE1, GDF6, GDI1, GDNF, GEMIN7, GFRA2, GIMAP7, GIPC1, GIT1, GK, GK2, GLA, GLB1L, GLO1, GLRX2, GM2A, GMPPB, GNAI2, GNAT1, GNG4, GOLGA6L6, GOLPH3L, GOLT1B, GPBAR1,
GPC3, GPHRB, GPR137, GPR139, GPR148, GPR176, GPR180, GPR55, GPR82, GPRC5A, GPT2, GRAMD2B, GRB7, GRHL1, GRIP1, GRIPAP1, GRM7, GRPEL1, GSDME, GSK3B, GSPT1, GSTZ1, GTF2B, GTF2E1, GTF2IRD1,
GYG1, H2AB3, H2AC1, H2AC11, H2AC19, H2AC25, H2AX, H2AZ1, H2BC17, H2BC21, H2BC26, H2BW1, H2BW2, H3-3A, H3-3B, H3C14, HACD2, HADH, HAVCR1, HBA1, HCP5, HDGF, HDGFL3, HDHD5, HDLBP,
HDX, HECA, HEPN1, HERC2, HERPUD2, HES4, HEY1, HEY2, HFE, HHAT, HIF1A, HINT2, HIPK1, HIVEP3, HK1, HLA-B, HLA-DMA, HLA-DQB1, HMCES, HMCN1, HMG20A, HMGB2, HMGCS1, HMGN2, HNRNPA1,
HNRNPAB, HNRNPC, HNRNPL, HOGA1, HOXA10, HOXB8, HOXC9, HOXD1, HOXD10, HOXD3, HPD, HSCB, HSD17B14, HSD3B2, HSPA1L, HSPB8, HUNK, HYCC2, HYKK, IARS2, IBTK, ICAM5, ICE2, ID4, IDH2,
IDI1, IDO1, IFNA10, IFNA16, IFNA21, IFNA4, IFNB1, IFRD1, IFT43, IFT81, IGFBP3, IGSF1, IGSF11, IGSF22, IL11RA, IL17F, IL1RN, IL20RB, IL25, IL2RG, IL31, IL34, IL36G, IL6ST, ILF2,
ILF3, IMP3, INCENP, INF2, ING3, INHBC, INKA2, INSM1, INTS7, ISCA2, ISL2, ITGA6, ITGA7, ITGAE, ITGB1, ITPR2, ITSN1, ITSN2, IWS1, JPH2, JSRP1, KANK2, KAT6B, KAT8, KATNAL2,
KBTBD8, KCNA1, KCNA3, KCNA4, KCNE1, KCNJ12, KCNJ16, KCNN3, KCNQ3, KCNT2, KCTD6, KCTD9, KDM4A, KEL, KIDINS220, KIF1A, KIF21B, KIF7, KLC4, KLF10, KLF3, KLF5, KLHL15, KLHL25, KMT2E,
KRABD5, KRT10-AS1, KRT73, KRTAP1-5, KRTAP20-3, KRTAP27-1, KXD1, LACC1, LAMP5, LANCL1, LARGE1, LBR, LCA5, LCE2B, LCE2D, LCMT1, LDB3, LDHD, LENG1, LEPROTL1, LETMD1, LGALS12, LGALS7B, LGMN, LGR6,
LHCGR, LILRA1, LILRB2, LIMA1, LIN52, LIN9, LMAN2L, LMBR1L, LMNB2, LOC100131801, LOC100287428, LOC100288255, LOC100329135, LOC391322, LOC645277, LOC649330, LOC730755, LPP, LPXN, LRCH1, LRCH2, LRCH4, LRIG2, LRP1, LRRC10,
LRRC20, LRRC24, LRRC37A3, LRRC45, LRTOMT, LSS, LST1, LY6H, LY6K, LY75-CD302, LYPLA1, LYRM4, LYRM9, LYSMD4, MAB21L2, MAB21L4, MACIR, MAEA, MAEL, MAGEA11, MAGEL2, MAML1, MAP3K13, MAP3K14, MAP3K3,
MAPK7, MAPKAPK2, MAPRE1, MAPRE2, MARK2, MAX, MAZ, MBD3L2, MCCC2, MCF2, MCFD2, MED14, MED21, MED23, MED30, MED7, MEIS2, MEPE, MESD, MEX3C, MFAP1, MFN1, MFSD12, MGAT5B, MGST2,
MID1IP1, MIER2, MIS12, MLEC, MLH1, MMAB, MMD, MMP14, MMP24, MNDA, MOB2, MOB3C, MON2, MORC2, MORF4L2, MPND, MR1, MRE11, MRFAP1L1, MRGPRX2, MRGPRX4, MROH7, MROH8, MRPL2, MRPL21,
MRPL38, MRPL4, MRPL40, MRPL46, MRPL48, MRPL50, MRPL58, MRPS12, MRPS30, MRPS9, MS4A1, MS4A4A, MS4A6A, MSH5, MSMB, MSX1, MSX2, MTARC1, MTCL3, MTERF2, MTHFD1L, MTMR12, MTO1, MTRFR, MTSS1,
MUTYH, MYBL1, MYD88, MYH14, MYO7B, MYOCD, MZB1, NAA20, NAA30, NAA50, NABP2, NADK, NAGPA, NANS, NAV2, NBR1, NCF4, NCK2, NCKIPSD, NDST3, NDUFB11, NDUFB6, NDUFS2, NDUFS8, NEB,
NEDD4L, NEK2, NENF, NET1, NFIB, NFKBIL1, NFRKB, NGDN, NICN1, NINJ2, NKG7, NKIRAS2, NKX6-2, NLRC5, NLRP14, NLRP2, NMRAL1, NOA1, NOL4, NOSTRIN, NOX5, NPC2, NPHP4, NPNT, NPTN,
NR1H3, NREP, NRXN2, NSFL1C, NSG2, NT5DC2, NUBP2, NUBPL, NUCKS1, NUDT16, NUDT16L1, NUDT18, NUDT22, NUMB, NUP98, NXNL1, NXPE1, OARD1, OCIAD1, OCIAD2, OGG1, OGT, OMD, OPRL1, OR10J1,
OR9Q1, ORMDL1, OS9, OSBPL10, OSCP1, OTOA, OTUD4, OTULINL, OTX2, P2RX3, P2RX6, P3H2, P4HB, PACS2, PAGE1, PAIP2B, PALMD, PAN2, PANK2, PAPSS1, PAQR6, PARD3, PARP8, PAX6, PBX1,
PCBP4, PCDH11X, PCDH11Y, PCDH19, PCDH9, PCF11, PCP4L1, PCSK1, PCTP, PCYT1B, PDCD10, PDE1C, PDE4DIP, PDE9A, PDIA3, PDK2, PDP1, PDXP, PEBP1, PEG3, PER1, PEX10, PEX16, PEX2, PGK1,
PGK2, PGRMC2, PHAX, PHF14, PHF6, PHLDB2, PI4K2A, PIF1, PIGM, PIK3IP1, PIK3R1, PIK3R3, PIMREG, PIN1, PIP4K2C, PIPOX, PITX3, PKHD1, PLA2G15, PLA2G2A, PLCD1, PLCH1, PLCZ1, PLEKHA8, PLEKHB1,
PLEKHD1, PLK3, PLPP6, PMPCB, PNPLA4, POC1A, PODXL2, POFUT1, POFUT2, POFUT3, POLA1, POLA2, POLL, POLR1C, POP5, POTEF, POTEG, POTEH, POU2F3, PPARA, PPDPF, PPFIA1, PPIL1, PPM1B, PPM1J,
PPP1R13B, PPP1R14C, PPP1R1B, PPP1R3F, PPP2R1A, PPP2R5C, PPP4R4, PRADC1, PRAMEF13, PRAMEF15, PRAMEF9, PRCP, PRDM10, PRDM5, PRDM7, PRDM9, PRELID3B, PRH2, PRKAG3, PRKCSH, PRP4K, PRPF38B, PRPSAP2, PRR16, PRR3,
PRR5L, PRRC2A, PRRC2C, PRRG1, PRSS3, PSMA3, PSMA4, PSMA5, PSMC3IP, PSME3IP1, PSORS1C1, PTGDR, PTGDS, PTK2B, PTPDC1, PTPN3, PTPN6, PTPRS, PURG, PXMP4, PYCR1, QPCTL, QSER1, R3HCC1L, RAB11B,
RAB26, RAB3A, RAB3C, RAB3IP, RAB5IF, RAB6A, RABAC1, RABL3, RAD51B, RADX, RAET1G, RALB, RARS2, RASGRF1, RAX, RBL1, RBM14, RBM15, RBM23, RBM4, RBM42, RBM8A, RBP5, RCBTB1, RCCD1,
RECK, RFPL2, RFWD3, RGPD6, RHOF, RHOV, RIOK1, RIPOR3, RNASE12, RNASE9, RNASEH2C, RNF11, RNF135, RNF169, RNF181, RNF186, RNF20, RNF26, RNF5, RNF8, RO60, RPA2, RPL32, RPL7A, RPLP1,
RPN2, RPS2, RPS6KA1, RPS6KA2, RPS9, RPUSD1, RRAD, RRP15, RSAD2, RSKR, RSPH4A, RTBDN, RTL8A, RTN4, RTP5, RUMY1, RUNX1T1, RUNX3, RUSC1-AS1, RUSC2, RUSF1, SAAL1, SALL4, SANBR, SAPCD2,
SBDS, SBNO2, SC5D, SCAMP5, SCARB2, SCD5, SCGB1D4, SCHIP1, SCOC, SCYL3, SDC1, SEC14L1, SEC14L5, SEMA4G, SEMA5B, SENP6, SERINC5, SERPINI1, SESN2, SESN3, SETBP1, SETD1B, SETD5, SEZ6L2, SF1,
SGK3, SGMS2, SH2B2, SH3KBP1, SHC1, SHC3, SHC4, SHLD1, SI, SIPA1, SIRAL2, SIRT6, SIX5, SKA2, SKIC3, SLC10A4, SLC11A2, SLC12A4, SLC13A2, SLC16A11, SLC22A8, SLC25A16, SLC25A17, SLC25A25, SLC25A28,
SLC25A34, SLC25A42, SLC26A1, SLC26A6, SLC2A12, SLC2A8, SLC30A5, SLC33A1, SLC35D4, SLC38A1, SLC39A4, SLC39A5, SLC41A1, SLC43A3, SLC45A3, SLC46A3, SLC4A8, SLC4A9, SLC5A10, SLC66A2, SLC6A5, SLC6A7, SLC7A6, SLC7A7, SLC7A8,
SLC9A4, SLC9C2, SLFN12, SLTM, SMAD2, SMAD3, SMAD9, SMCO2, SMYD3, SNAP23, SNRPF, SNRPN, SNX11, SNX16, SNX20, SNX21, SOCS4, SON, SORBS1, SORT1, SOST, SOX14, SP1, SP8, SPAM1,
SPATA19, SPATA20, SPATA31A1, SPATA31A5, SPATA31A7, SPATA31C2, SPATA4, SPATA6L, SPC25, SPCS2, SPDYA, SPDYE2B, SPDYE3, SPEF1, SPHK1, SPHK2, SPICE1, SPO11, SPOCK2, SPPL3, SPRED3, SPRYD3, SPRYD7, SPSB3, SRRM5,
SRSF6, SSBP3, SST, SSX5, SSX7, ST20, ST3GAL4, ST7, ST8SIA4, STAG3L4, STC1, STIMATE, STIP1, STK24, STMN1, STON1, STON1-GTF2A1L, STRA13, STX3, STXBP5, SUCLG2, SUFU, SUPT20H, SUV39H1, SUZ12,
SVIL, SWSAP1, SYNJ1, SYNJ2, SYNPO, SYNPR, SYS1, SYTL2, SYVN1, TAB1, TAC1, TACC2, TACC3, TARM1, TBC1D1, TBC1D14, TBCCD1, TBCK, TBL1X, TBX3, TBXT, TCAF2, TCF21, TCF7, TCOF1,
TCP11, TDO2, TDP2, TEAD2, TEAD4, TECR, TENT5B, TEPSIN, TERF1, TFPI, TGFB1I1, TGFBI, TGFBR1, TGFBR2, TGM7, THAP2, THEM6, THEMIS, THOC1, THSD1, TIGAR, TIMM17B, TK1, TLE3, TLX3,
TM7SF3, TM9SF1, TMBIM4, TMEM108, TMEM126B, TMEM151A, TMEM158, TMEM168, TMEM176B, TMEM179B, TMEM205, TMEM231, TMEM233, TMEM33, TMEM43, TMEM8B, TMEM94, TMEM98, TMSB15B, TMTC4, TMX1, TMX2, TNFRSF11B, TNNI3K, TNNT2,
TNPO1, TNPO2, TNXB, TOMM40, TOMM7, TOP2A, TOPORS, TP53, TP63, TPCN1, TPSAB1, TRADD, TRAF1, TRAF2, TREX1, TRIM16L, TRIM17, TRIM4, TRIM68, TRIM69, TRPS1, TRPV4, TSC22D3, TSPAN19, TSPAN4,
TSPO, TSPYL2, TTF2, TTLL5, TTN, TUBA1C, TUBA3D, TUBA3E, TUBD1, TUSC3, TWIST2, TWSG1, TXNDC16, TYSND1, TYW1, U2AF1, UBALD2, UBE2K, UBTD1, UCP2, UGT1A1, UHRF1, ULBP2, UPB1, UPP1,
UQCC5, UQCRC1, UROS, USF3, USH1C, USP1, USP20, USP33, USP42, USP9Y, UXT, VBP1, VCP, VDAC1, VGF, VMA12, VNN2, VPS13A, VPS35, VSX2, WARS1, WAS, WASF2, WASHC2C, WASHC3,
WBP11, WDHD1, WDR11, WDR19, WDR75, WDR89, WFDC10B, WHRN, WNK4, WNT10A, WNT16, XAB2, XCR1, XKRY, XKRYP7, XPO1, XRRA1, YJEFN3, YPEL1, ZBTB10, ZBTB22, ZBTB43, ZBTB46, ZC3H14, ZCCHC12,
ZFAT, ZFP3, ZFP91, ZFPM1, ZFR, ZIC3, ZIC5, ZIM2, ZKSCAN5, ZMYM1, ZMYND8, ZNF107, ZNF138, ZNF185, ZNF214, ZNF221, ZNF267, ZNF280A, ZNF280D, ZNF283, ZNF296, ZNF362, ZNF397, ZNF417, ZNF418,
ZNF425, ZNF429, ZNF430, ZNF431, ZNF436, ZNF443, ZNF493, ZNF502, ZNF513, ZNF519, ZNF530, ZNF549, ZNF559, ZNF559-ZNF177, ZNF589, ZNF624, ZNF626, ZNF678, ZNF680, ZNF682, ZNF689, ZNF69, ZNF704, ZNF707, ZNF718,
ZNF77, ZNF814, ZNF823, ZNF844, ZNF85, ZNF92, ZNF93, ZSCAN2, ZSCAN23, ZSCAN4, ZSWIM7
